# dipeptide transmembrane transporter activity

Organism: Rattus norvegicus
Source: Gene Ontology annotations
Aspect: molecular function
Evidence codes: IBA biological aspect of ancestor; IDA direct assay; IEA electronic annotation; ISO sequence orthology; ISS sequence or structural similarity

Enables the transfer of a dipeptide from one side of a membrane to the other. A dipeptide is a combination of two amino acids linked together by a peptide (-CO-NH-) bond.

Genes annotated directly (4):
- Slc15a3 (solute carrier family 15 member 3): enables, ISS; IBA; IEA; ISO
- Slc15a1 (solute carrier family 15 member 1): enables, ISS; IBA; ISO
- Slc15a2 (solute carrier family 15 member 2): enables, IDA PMID:10636865; IDA PMID:26320580; IDA PMID:34433568; IBA; 2 more
- Slc15a4 (solute carrier family 15 member 4): enables, ISS; IBA; ISO

Further genes annotated to more specific terms (1):
- Mfsd1 (major facilitator superfamily domain containing 1)

Identifier: GO:0071916
Parent terms: is a oligopeptide transmembrane transporter activity
Child terms with annotated genes: dipeptide uniporter activity (1)
